Organism: Pseudomonas aeruginosa PAO1
Source: Gene Ontology annotations
Aspect: molecular function
Evidence codes: IBA biological aspect of ancestor; IEA electronic annotation

Genes annotated directly (1):
- PA0400: enables, IBA; IEA

GO term: cystathionine gamma-lyase activity
Catalysis of the reaction: L-cystathionine + H2O = 2-oxobutanoate + L-cysteine + NH4+.
Identifier: GO:0004123
Parent terms: is a carbon-sulfur lyase activity
